Organism: Xenopus tropicalis
Source: Gene Ontology annotations
Aspect: molecular function
Evidence codes: IBA biological aspect of ancestor; IEA electronic annotation

Genes annotated directly (1):
- idnk: enables, IEA; IBA

GO term: gluconokinase activity
Catalysis of the reaction: D-gluconate + ATP = 6-phospho-D-gluconate + ADP + 2 H+.
Identifier: GO:0046316
Parent terms: is a kinase activity; is a phosphotransferase activity, alcohol group as acceptor
